# Dyclonine hydrochloride

Organism: Homo sapiens
Source: DSigDB
Evidence: approved drug, PubChem bioassay activity

Targets (24):
- ALDH1A1 (aldehyde dehydrogenase 1 family member A1): Potency 0.0447 uM; Potency 0.7943 uM
- AR (androgen receptor): Potency 9.0226 uM
- DRD1 (dopamine receptor D1)
- DRD3 (dopamine receptor D3)
- ESR1 (estrogen receptor 1): Potency 4.522 uM
- GFER (growth factor, augmenter of liver regeneration)
- GMNN (geminin DNA replication inhibitor): Potency 10.3225 uM; Potency 16.3601 uM
- HSPB1 (heat shock protein family B (small) member 1)
- MRGPRX1 (MAS related GPR family member X1)
- NFE2L2 (NFE2 like bZIP transcription factor 2): Ratio Potency (uM) 8.09531 uM
- NLRP1 (NLR family pyrin domain containing 1)
- SCN10A (sodium voltage-gated channel alpha subunit 10)
- SCN11A (sodium voltage-gated channel alpha subunit 11)
- SCN1A (sodium voltage-gated channel alpha subunit 1)
- SCN2A (sodium voltage-gated channel alpha subunit 2)
- SCN3A (sodium voltage-gated channel alpha subunit 3)
- SCN4A (sodium voltage-gated channel alpha subunit 4)
- SCN5A (sodium voltage-gated channel alpha subunit 5)
- SCN7A (sodium voltage-gated channel alpha subunit 7)
- SCN8A (sodium voltage-gated channel alpha subunit 8)
- SCN9A (sodium voltage-gated channel alpha subunit 9)
- TDP1 (tyrosyl-DNA phosphodiesterase 1): Potency 4.5282 uM; Potency 5.7007 uM; Potency 6.5131 uM; Potency 7.3078 uM
- THRB (thyroid hormone receptor beta): Potency 2.5119 uM; Potency 5.0119 uM
- VDR (vitamin D receptor): Potency 4.4668 uM
